# Athabaskan brainstem dysgenesis syndrome

Organism: Danio rerio
Source: Alliance of Genome Resources disease annotations
Evidence codes: IEA electronic annotation

A brain disease that is characterized by brainstem dysgenesis, has material basis in homozygous mutations in the HOXA1 gene.

Associated genes (1):
- hoxa1a (homeobox A1a): implicated via orthology, IEA based on HOXA1 (Hsa), Hoxa1 (Mmu)

Identifier: DOID:0050682
Synonyms: ABDS; Athabaskan brainstem dysgenesis; HOXA1-RELATED CONDITION; HOXA1-RELATED DISORDER; HUMAN HOXA1 SYNDROMES; Navajo brainstem syndrome
Parent terms: is a autosomal recessive disease; is a sensorineural hearing loss; is a ocular motility disease; is a Nervous System Malformations; is a brain disease
